Structure: M.vlpaaaap
Species: Caenorhabditis elegans
Database: Alliance of Genome Resources curated wild-type expression
Description: Uterine muscle 1, of lineage M.vlpaaaap.
Identifier: WBbt:0004882
Parent terms: is a um1

Genes expressed here (1):
- unc-53 (Adapter protein unc-53;Calponin-homology (CH) domain-containing protein): (Nematoda Life Stage, in situ reporter) PMID:12091307
